Organism: Homo sapiens
Source: DGIdb

Targets (7):
- RCE1 (Ras converting CAAX endopeptidase 1): DTC
- GAA (alpha glucosidase): DTC
- IDH1 (isocitrate dehydrogenase (NADP(+)) 1): DTC
- ERG (ETS transcription factor ERG): DTC
- RAD54L (RAD54 like): DTC
- POLB (DNA polymerase beta): DTC
- ATAD5 (ATPase family AAA domain containing 5): DTC

Compound: ACRIDIN-1-YLAMINE
